Organism: Homo sapiens
Source: ChEA3 tissue library, urinary
Content: genes co-expressed with the factor in samples of this tissue

Co-expressed genes (300):
PARP9, DDX60, PARP14, GBP1, DTX3L, IFIT3, TAP1, CMPK2, B2M, IFI44, SAMD9L, RIGI, IFIT2, BTN3A3, OAS3, ZNFX1, RSAD2, IFI44L, EIF2AK2, BIRC3, PLSCR1, IFIH1, UBE2L6, ALPK2, EPSTI1,
CXCL10, OAS2, ERAP1, PARP12, MET, BTN3A1, HLA-B, TNFSF10, NMI, OSMR, HERC6, FAS, PTPRJ, TRAM1, SAMHD1, ETV7, EFR3A, PLK2, VCAM1, SP110, PLOD2, DCBLD2, TAP2, STAT2, DDX60L,
FGD6, ADAR, SIRPA, IFI16, OAS1, ZC3HAV1, DRAM1, ADAM9, APOL6, NR3C1, IL7, DDX43P3, HLA-A, TLR6, HPS3, PSMB8, NLRC5, CD40, TLR3, ITGAV, GBP5, NNMT, HAVCR1, PSMB9, FCGR3A,
CXCL9, APBB1IP, GSAP, PML, PGAM1P1, GBP3, TRIM21, SNX10, VMP1, IL15RA, RP11-686D22.3, BATF2, JRKL, TGFA, XXBAC-BPG170G13.31, KCTD4, ZDHHC4P1, TRANK1, C5orf15, ADAMDEC1, ATP13A3, C3, FPR3, NRG1, IKBIP,
STK17A, RP11-248E9.7, SCARB2, PCDHGB5, SP100, MAN2A1, RB1, NBN, CD274, RP11-686D22.7, GLS, VLDLR, ISG15, VPS41, GALNT10, TDRD7, FNDC3B, C6orf58, SLC35F5, CXCR2P1, ARL4C, NT5C3A, RTP4, BTN3A2, MYO1E,
EPDR1, HELZ2, AC006987.5, BMP2K, EVI2A, ATP10A, TAPBP, ZNF736P12Y, NMNAT1P3, OSGIN2, OPTN, MYBL1, TRIM14, DHX58, HERC5, TENM2, SLAMF8, RP11-686D22.10, MALT1, MX1, RP11-435I10.3, PLCB4, ZNF736P4Y, CXCL11, LEPROT,
ZBTB38, USP18, TMEM248, PON2, IFIT5, RNF213, UBD, ERAP2, VCAN, UBE2Z, TRIM22, NCEH1, ARHGAP29, NEK6, IFI6, PDCD1LG2, EDIL3, RRM2B, GBP4, PARP4, PIP4K2A, GFRA1, TLR1, LOXL2, TRIM69,
KIRREL1, CD80, RNF149, IL15, WASHC4, HLA-C, SPCS3, LYSMD2, UBA6, FYB1, CASP4, CCL13, ELFN2, EGFR, FZD6, SLC15A4, P3H2, ITGB3, CASP8, GLIPR1, RAB8B, IFI27, RP11-703I16.3, MYOF, LACC1,
COL8A1, XXBAC-BCX360G3.2, XXBAC-BPG554J19.2, ADPGK, OLFM5P, TGFB2, PAM, RHBDF2, C1S, RP11-578O24.2, CDR2, SSR1, CTSS, TGFBI, CLEC4E, IGSF23, BTN2A2, IFIT1, MICAL2, IGFBP3, ITGB8, CARINH, TMEM123, ADAMTS3, SOAT1,
AC067945.3, CAV2, PLEKHA2, GNPTAB, WDFY1, DLG1, ARL6IP5, TRGVA, FN1, SEL1L3, GBE1, CLEC4A, VOPP1, GNS, C1QB, POGLUT2, PIK3AP1, LAMP2, COL7A1, PAG1, PHLDB2, GAS2L3, ANKIB1, FGF2, ITGB1,
ARL14EPL, HRH1, RP11-488L18.4, BIRC2, IRF9, OR4F14P, CEACAMP11, ATP2C1, P4HA1, RGS1, AIM2, SAMD9, SLFN5, RP11-453O22.1, GNG12, TLR8, IL18BP, DERA, XAF1, ARL6IP1, RP1-139G21.4, HEG1, DENND3, ERCC5, SLFN12,
PARD3, CYREN, FAM111A, SLC15A3, SQOR, RP11-652G5.2, TBX15, RP11-242D8.2, RBM43, RP11-3B12.4, CD300A, B4GALT5, RHOQ, L1CAM, CXCL13, ICAM1, KDELR3, RP11-365P13.6, LL0XNC01-116E7.1, CYBB, CLDN12, RP11-115N12.1, CPNE8, MS4A6A, AIDA

Transcription factor: STAT1 (signal transducer and activator of transcription 1)
